GO term: protein phosphatase 4 complex
Species: Sus scrofa
Database: Gene Ontology annotations
Description: A protein serine/threonine phosphatase complex formed by the catalytic subunit of protein phosphatase 4 plus one or more regulatory subunits.
Identifier: GO:0030289
Parent terms: is a protein serine/threonine phosphatase complex
Aspect: cellular component
Evidence codes: IBA biological aspect of ancestor; IEA electronic annotation

Genes annotated directly (5):
- PPP4R3A (protein phosphatase 4 regulatory subunit 3A): part of, IBA; IEA
- PPP4R3C: part of, IBA
- PPP4R2 (protein phosphatase 4 regulatory subunit 2): part of, IEA; IBA
- PPP4R1 (protein phosphatase 4 regulatory subunit 1): part of, IEA
- PPP4R3B (protein phosphatase 4 regulatory subunit 3B): part of, IBA; IEA
